# cytochrome-c oxidase activity

Organism: Canis lupus familiaris
Source: Gene Ontology annotations
Aspect: molecular function
Evidence codes: IBA biological aspect of ancestor; IEA electronic annotation; ISS sequence or structural similarity

Catalysis of the reaction: 4 Fe(II)-[cytochrome c] + O2 + 8 H+(in) = 4 Fe(III)-[cytochrome c] + 2 H2O + 4 H+(out).

Genes annotated directly (4):
- COX2 (cytochrome c oxidase subunit II): contributes to, ISS; IBA | enables, IEA; ISS
- COX7A1 (cytochrome c oxidase subunit 7A1): contributes to, IEA
- MT-CO1: contributes to, ISS; IBA | enables, IEA; ISS
- MT-CO3: contributes to, IBA | enables, IEA; ISS

Identifier: GO:0004129
Synonyms: cytochrome c oxidase activity
Parent terms: is a electron transfer activity; is a proton transmembrane transporter activity; is a oxidoreduction-driven active transmembrane transporter activity; is a oxidoreductase activity, acting on a heme group of donors; is a active monoatomic ion transmembrane transporter activity
